Zea mays: curated Gene Ontology annotations (part 4 of 4)
Source: UniProt-GOA
Evidence codes: EXP inferred from experiment; IC inferred by curator; IDA direct assay; IEP expression pattern; IGI genetic interaction; IMP mutant phenotype; IPI physical interaction; ISS sequence or structural similarity; NAS non-traceable author statement; ND no data; RCA reviewed computational analysis; TAS traceable author statement

response to gibberellin (biological process, GO:0009739)
- LOC100192117: involved in, IEP PMID:19682768
- PR10.1: NOT involved in, IEP PMID:19682768
- PAL1: involved in, IDA PMID:16658200
- LOC103634525: NOT involved in, IEP PMID:19682768

response to heat (biological process, GO:0009408)
- GAPC2: NOT involved in, IEP PMID:2535522
- gpc4: NOT involved in, IEP PMID:9037163
- GAPC3: involved in, IEP PMID:2535522; NOT involved in, IEP PMID:9037163
- hsp22 (SHSP domain-containing protein): involved in, IDA PMID:9501143
- LON1: involved in, IDA PMID:9620272
- P49727: involved in, IGI with UniProtKB:P08067 PMID:1961737

response to herbicide (biological process, GO:0009635)
- gor1: involved in, IDA
- GST1: involved in, TAS PMID:9417926
- GST4: involved in, IDA PMID:8278534
- SODA.4: involved in, IDA PMID:1516816
- gst3a: involved in, IDA PMID:10527424
- gst7: involved in, IDA PMID:10527424
- GST3: involved in, IDA PMID:3532034
- gst3b: involved in, IDA PMID:10527424
- gst6: involved in, IDA PMID:10527424
- gsh1: involved in, IDA
- gs: involved in, IDA
- LOC100273297: involved in, IDA
- SBP1: involved in, IDA PMID:9501141

response to herbivore (biological process, GO:0080027)
- CYP92C5: involved in, IEP PMID:27662898
- TPS21: involved in, IEP PMID:28931629
- TPS23: involved in, IEP PMID:29151152; involved in, IEP PMID:18296628
- CYP92C6: involved in, IEP PMID:27662898

response to hydrogen peroxide (biological process, GO:0042542)
- LOC100192117: involved in, IEP PMID:19682768
- sod4 (superoxide dismutase): involved in, TAS PMID:17314079
- GST1: involved in, TAS PMID:17314079
- Sod4A (Superoxide dismutase [Cu-Zn]): involved in, TAS PMID:17314079
- PR10.1: involved in, IEP PMID:19682768
- LOC103634525: involved in, IEP PMID:19682768

response to insect (biological process, GO:0009625)
- LOX: involved in, TAS PMID:17922288
- TPS23: involved in, IEP PMID:28428873

response to iron ion starvation (biological process, GO:1990641)
- DMAS1: involved in, IEP PMID:16926158

response to jasmonic acid (biological process, GO:0009753)
- TPS7: involved in, IEP PMID:27421723
- eIF4E1: involved in, IEP PMID:23474695
- LOX: involved in, TAS PMID:17922288
- LOX11: NOT involved in, IEP PMID:17005920
- LOX6: involved in, IEP PMID:17922288
- LOX10: involved in, IEP PMID:17005920; involved in, TAS PMID:17922288
- PR10.1: involved in, IEP PMID:19682768
- LOC103634525: involved in, IEP PMID:19682768
- TPS1: involved in, IEP PMID:26620527

response to light stimulus (biological process, GO:0009416)
- GAPA (Glyceraldehyde-3-phosphate dehydrogenase A, chloroplastic): involved in, IEP PMID:2535522
- FDX5: involved in, IEP PMID:16668188
- CAT2: involved in, TAS PMID:9214588
- GAPC1: NOT involved in, IEP PMID:2535522; involved in, TAS PMID:9037163
- FDX2: involved in, TAS PMID:16668395
- FDX1: involved in, IEP PMID:16668188; involved in, TAS PMID:16668395
- FDX3: NOT involved in, IEP PMID:16668188

response to nickel cation (biological process, GO:0010045)
- paa: involved in, IEP PMID:12137958; involved in, IMP PMID:12137958

response to nitrate (biological process, GO:0010167)
- Q9ZQW0: involved in, IEP PMID:9628026; involved in, IEP PMID:10608665
- ZmRR2: involved in, IEP PMID:10608665
- PEP1: involved in, TAS PMID:9628026

response to osmotic stress (biological process, GO:0006970)
- SODA.2: involved in, IEP PMID:12232316
- SODA.4: NOT involved in, IEP PMID:12232316
- EREB46: involved in, IEP PMID:35696901
- SODA.3: involved in, IEP PMID:12232316
- SODA.1: involved in, IEP PMID:12232316

response to oxidative stress (biological process, GO:0006979)
- CAT1: involved in, IDA PMID:12223775
- gor1: involved in, TAS
- SODA.4: involved in, TAS PMID:12232316
- gsh1: involved in, TAS
- CAT3: involved in, IDA PMID:12223775
- gs: involved in, TAS
- LOC100273297: involved in, TAS

response to reactive oxygen species (biological process, GO:0000302)
- CAT1: involved in, IEP PMID:17314079; involved in, IEP PMID:11903976; involved in, TAS PMID:17314079
- CAT2: involved in, IEP PMID:17314079; involved in, IEP PMID:11903976
- sod4: involved in, IEP PMID:17314079
- GST1: involved in, IEP PMID:17314079
- SODA.4: involved in, IEP PMID:17314079; involved in, TAS PMID:1516816
- CAT3: involved in, IEP PMID:17314079; involved in, IEP PMID:11903976
- Sod4A: involved in, IEP PMID:17314079

response to salicylic acid (biological process, GO:0009751)
- LOC100192117: involved in, IEP PMID:19682768
- GST1: involved in, TAS PMID:17314079
- eIF4E1: involved in, IEP PMID:23474695
- LOX11: NOT involved in, IEP PMID:17005920
- LOX6: involved in, IEP PMID:17922288
- LOX10: involved in, IEP PMID:17005920; involved in, TAS PMID:17922288
- PR10.1: involved in, IEP PMID:19682768
- LOC103634525: involved in, IEP PMID:19682768

response to salt stress (biological process, GO:0009651)
- gpc4: NOT involved in, IEP PMID:9037163
- LOC100192117: involved in, IEP PMID:19682768
- GAPC3: NOT involved in, IEP PMID:9037163
- PR10.1: involved in, IEP PMID:19682768
- LOC103634525: involved in, IEP PMID:19682768

response to water deprivation (biological process, GO:0009414)
- EREB46: involved in, IEP PMID:35696901

response to wounding (biological process, GO:0009611)
- COMT: involved in, IEP PMID:16941210
- TPS26: involved in, IEP PMID:18218975
- LOC100192117: involved in, IEP PMID:19682768
- LOX: involved in, TAS PMID:17922288
- LOX11: NOT involved in, IEP PMID:17005920
- TPS2: involved in, IEP PMID:27662898; involved in, IEP PMID:26378100
- MYB31: involved in, IEP PMID:16941210
- LOX10: involved in, IEP PMID:17005920; involved in, TAS PMID:17922288
- PR10.1: involved in, IEP PMID:19682768
- TPS3: involved in, IEP PMID:26378100
- LOC103634525: involved in, IEP PMID:19682768

response to xenobiotic stimulus (biological process, GO:0009410)
- CAT1: involved in, IEP PMID:17314079
- CAT2: involved in, IEP PMID:17314079
- sod4: involved in, IEP PMID:17314079
- GST1: involved in, IEP PMID:17314079
- GST4: involved in, IDA PMID:8278534
- SODA.4: involved in, IEP PMID:17314079
- CAT3: involved in, IEP PMID:17314079
- Sod4A: involved in, IEP PMID:17314079

response to zinc ion (biological process, GO:0010043)
- paa: NOT involved in, IMP PMID:12137958

ribosome assembly (biological process, GO:0042255)
- RPS8: involved in, TAS PMID:2828044
- rpl14: NOT involved in, TAS PMID:2828044

ribosome biogenesis (biological process, GO:0042254)
- RH3B: involved in, IMP PMID:22576849
- MTERF4: involved in, IMP PMID:24500208
- ERA1: involved in, IMP PMID:25725436
- RH3A: involved in, ISS
- RNC1: involved in, IMP PMID:17693527

ribulose bisphosphate carboxylase complex assembly (biological process, GO:0110102)
- BSD2: involved in, IMP PMID:10330470; involved in, IMP PMID:12239405

secondary metabolite biosynthetic process (biological process, GO:0044550)
- COMT: involved in, IDA

seed development (biological process, GO:0048316)
- ITPK1: involved in, IMP PMID:12586875

seed germination (biological process, GO:0009845)
- Q9AXG8: involved in, TAS PMID:17005920

self proteolysis (biological process, GO:0097264)
- DEK1: involved in, ISS

sesquiterpene biosynthetic process (biological process, GO:0051762)
- EDS: involved in, IDA PMID:29570233
- TPS2: involved in, IDA PMID:27662898
- TPS23: involved in, IDA PMID:28428873

sesquiterpenoid biosynthetic process (biological process, GO:0016106)
- TPS1: involved in, IDA PMID:12481088

siderophore biosynthetic process (biological process, GO:0019290)
- DMAS1: involved in, IDA PMID:16926158

signal transduction (biological process, GO:0007165)
- CRT1: involved in, TAS PMID:10504570

sucrose biosynthetic process (biological process, GO:0005986)
- P08440: involved in, TAS PMID:1664617

sulfide oxidation (biological process, GO:0019418)
- SIR: involved in, ISS

terpene biosynthetic process (biological process, GO:0046246)
- EDS: involved in, IDA PMID:29570233

terpenoid biosynthetic process (biological process, GO:0016114)
- TPS26: involved in, IDA PMID:18218975
- CYP92C5: involved in, IDA PMID:27662898
- TPS7: involved in, IDA PMID:27421723
- TPS21: involved in, IDA PMID:28931629
- TPS11: involved in, IDA PMID:18524777
- TPS23: involved in, IDA PMID:18296628
- TPS6: involved in, IDA PMID:18524777
- CYP92C6: involved in, IDA PMID:27662898

thiamine biosynthetic process (biological process, GO:0009228)
- THIM: involved in, IDA PMID:23816351

thiamine pyrophosphate transmembrane transport (biological process, GO:0030974)
- GRMZM2G118515: involved in, IMP PMID:22426856; involved in, IDA PMID:22426856
- GRMZM2G124911: involved in, IDA PMID:22426856

thiamine salvage (biological process, GO:0036172)
- THIM: involved in, IDA PMID:23816351

toxin catabolic process (biological process, GO:0009407)
- Hm1: involved in, IDA PMID:9465077; involved in, IDA PMID:16668492; involved in, IDA PMID:1359642
- Hm2: involved in, IDA PMID:9465077

translational elongation (biological process, GO:0006414)
- Q9FUZ6: involved in, TAS PMID:11080589

translational initiation (biological process, GO:0006413)
- C0PAV8: involved in, ISS
- eIF4E1: involved in, ISS

transmembrane transport (biological process, GO:0055085)
- MRP4 (ABC transporter C family MRP4): involved in, IMP PMID:17676037

transposable element silencing by siRNA-mediated heterochromatin formation (biological process, GO:0141007)
- mop1: involved in, IMP PMID:19936292

trehalose biosynthetic process (biological process, GO:0005992)
- RA3: involved in, IDA PMID:16688177

unidimensional cell growth (biological process, GO:0009826)
- TIP1-1: involved in, IEP PMID:9701570

urea transport (biological process, GO:0015840)
- TIP4-4 (Aquaporin TIP4-4): involved in, IMP PMID:22360887
- NIP2-1 (Aquaporin NIP2-1): involved in, IDA PMID:22360887

vacuole organization (biological process, GO:0007033)
- TIP1-1: involved in, TAS PMID:9701570

water transport (biological process, GO:0006833)
- NIP1-1: involved in, RCA PMID:11244102
- TIP1-1: involved in, IMP PMID:9701570

Golgi apparatus (cellular component, GO:0005794)
- APT1: located in, IDA PMID:16299389

Golgi membrane (cellular component, GO:0000139)
- RAB2A (Ras-related protein Rab-2-A): located in, ISS
- RAB2B (Ras-related protein Rab-2-B): located in, ISS

apoplast (cellular component, GO:0048046)
- ESR2C: located in, ISS
- ESR3: located in, ISS
- MPAO1: located in, IDA PMID:12586904
- ESR2B: located in, ISS
- ESR1: located in, ISS
- KWL1: located in, IDA PMID:30651637
- ESR2: located in, ISS

cell body (cellular component, GO:0044297)
- B4G1E1: located in, ISS (part of mesenchymal stem cell)

cellular_component (cellular component, GO:0005575)
- P83506 (Probable non-specific lipid-transfer protein 2): is active in, ND

chloroplast (cellular component, GO:0009507)
- WTF1: located in, IDA PMID:19251672
- TPS26: located in, IDA PMID:18218975
- CFM3: located in, IDA PMID:18799595
- PDS1: located in, ISS
- TPS2: located in, IDA PMID:27662898
- PYRR: part of, IDA PMID:23150645
- FDX2: located in, TAS PMID:18632977; located in, TAS PMID:16668395
- FDX5: located in, TAS PMID:18632977
- FDX1: located in, TAS PMID:18632977; located in, TAS PMID:16668188; located in, TAS PMID:16668395
- CPS1: located in, IDA PMID:12271069
- CM1: located in, IDA PMID:21976020
- PPR8522: part of, IDA PMID:22945943
- LOX10: located in, TAS PMID:17922288
- TPS3: located in, ISS
- TPS1: located in, IDA PMID:26620527
- FDX3: located in, TAS PMID:16668188

chloroplast nucleoid (cellular component, GO:0042644)
- PRIN2: located in, IDA PMID:22065420
- SIR: located in, IDA PMID:17371503
- ERA1: located in, IDA PMID:22065420

chloroplast ribosome (cellular component, GO:0043253)
- RPS8: located in, NAS PMID:2828044
- rpl14: located in, NAS PMID:2828044

chloroplast stroma (cellular component, GO:0009570)
- RH3B: located in, IDA PMID:22576849
- MTERF4: located in, IDA PMID:24500208
- WHY1: located in, IDA PMID:18676978
- PPR10: located in, IDA PMID:19424177
- SIR: located in, IDA PMID:17371503
- LOX6: located in, IDA PMID:17922288
- FDX1: located in, IDA PMID:16668395
- RNC1: located in, IDA PMID:17693527
- BSD2: located in, IDA PMID:10330470
- CRP1: located in, IDA PMID:10228173
- ATP4: located in, IDA PMID:22708543
- FDX3: located in, IDA PMID:16668395

chloroplast thylakoid membrane (cellular component, GO:0009535)
- TATA: located in, IDA PMID:10525534
- PYG7: located in, IDA PMID:28522455
- TATB: located in, IDA PMID:9367960; located in, IDA PMID:10402459

chromatin (cellular component, GO:0000785)
- SMH5: located in, ISS
- SMH3: located in, ISS
- SMH6: located in, ISS
- SMH2: located in, ISS
- SMH4: located in, ISS
- SMH1: located in, ISS

chromoplast (cellular component, GO:0009509)
- PDS1: located in, ISS

chromosome (cellular component, GO:0005694)
- AM1: located in, IDA PMID:19204280

chromosome, centromeric region (cellular component, GO:0000775)
- SGO1: located in, IDA PMID:15916952

cytoplasm (cellular component, GO:0005737)
- KN-1: located in, IDA PMID:17965274
- P80619: located in, ISS
- C0PAV8: located in, ISS
- PPDK1: located in, EXP PMID:1668653
- B4G1E1: located in, ISS (part of mesenchymal stem cell)
- DEK1: located in, ISS
- TPS7: located in, ISS
- TPS21: located in, ISS
- TPS8: located in, ISS
- Q9AXG8: located in, RCA PMID:17005920
- FDH: located in, ISS
- PHS1: located in, IDA PMID:19918061
- EDS: located in, ISS
- eIF4E1: located in, ISS
- LOX: located in, RCA PMID:17005920
- TPS11: located in, ISS
- ADH2: located in, ISS
- TPS23: located in, ISS
- TPS10: located in, ISS
- HAT1: located in, EXP PMID:10536152
- ADH1: located in, ISS
- PER1: located in, ISS
- P93805: located in, ISS
- IRL: located in, EXP PMID:8597660
- TPS4: located in, ISS
- O1 (Protein OPAQUE1): located in, EXP PMID:22892319
- P93804: located in, NAS PMID:9662542
- B4FQV3: located in, EXP PMID:25888589
- BX6: located in, EXP PMID:18192444
- TPS6: located in, ISS
- HB (Anaerobic nitrite reductase GLB1): located in, ISS
- TPS5B (Inactive sesquithujene synthase B): located in, ISS
- ZEAMMB73_Zm00001d047440 (Inactive beta selinene synthase): located in, ISS
- TPS5 (Inactive sesquithujene synthase): located in, ISS
- SGT1 (Protein SGT1 homolog): located in, EXP PMID:25888589
- TPS1: located in, ISS
- TPS5A: located in, ISS

cytoskeleton (cellular component, GO:0005856)
- PRO1: located in, IDA PMID:10760246

cytosol (cellular component, GO:0005829)
- Q9ZQW0: located in, IDA PMID:12856940
- PIP1-1: located in, IDA PMID:17636130
- ZmHP2: located in, IDA PMID:12856940
- ZmRR2: located in, IDA PMID:12856940
- PIP1-6: located in, IDA PMID:17636130
- PIP1-2: located in, IDA PMID:17636130
- ZmRR3: located in, IDA PMID:12856940
- PIP1-3: located in, IDA PMID:17636130
- CYP: located in, IMP PMID:8645184
- Q8L5G8: located in, IDA PMID:11432937
- FRK2: located in, IDA PMID:11432937
- ZmHP1: located in, IDA PMID:12856940
- P08440: located in, IDA PMID:1664617
- CM2: located in, IDA PMID:21976020

cytosolic large ribosomal subunit (cellular component, GO:0022625)
- RPP1A: part of, IDA PMID:9276949
- RPP2B: part of, IDA PMID:9276949
- RPP2A: part of, IDA PMID:9276949
- RPP3A: part of, IDA PMID:9276949
- RP-P0: part of, IDA PMID:9276949

endoplasmic reticulum (cellular component, GO:0005783)
- Q10724: located in, EXP PMID:8645184
- PDIL5-1: NOT located in, IDA PMID:15684019
- PIP1-2: located in, IDA PMID:17636130

endoplasmic reticulum lumen (cellular component, GO:0005788)
- CRH: located in, TAS PMID:8522179
- ABP1: located in, EXP PMID:2555179

endoplasmic reticulum membrane (cellular component, GO:0005789)
- AZS22-16 (Protein FLOURY 2): located in, EXP PMID:9159955
- DEK1: located in, ISS
- FL1 (Protein FLOURY 1): located in, EXP PMID:17693529
- CNX: located in, TAS PMID:8522179
- RAB2A: located in, ISS
- RAB2B: located in, ISS

endosome membrane (cellular component, GO:0010008)
- DEK1: located in, IDA PMID:17933905

endosperm protein body (cellular component, GO:0042735)
- CRT1: located in, IDA PMID:17882422
- PDIL5-1: NOT located in, IDA PMID:15684019

etioplast stroma (cellular component, GO:0009578)
- FDX3: located in, IDA PMID:16668395

external side of plasma membrane (cellular component, GO:0009897)
- WAK17: located in, IDA PMID:36577386
- BAK6: located in, IDA PMID:36577386

extracellular region (cellular component, GO:0005576)
- CHIA: located in, IDA PMID:28328103
- CHIB: located in, ISS
- APT1: located in, ISS

filopodium (cellular component, GO:0030175)
- B4G1E1: located in, ISS (part of mesenchymal stem cell)

intracellular anatomical structure (cellular component, GO:0005622)
- LOC100192117: located in, TAS PMID:18944208

intracellular membrane-bounded organelle (cellular component, GO:0043231)
- Q10724: located in, IDA PMID:8645184

lamellipodium (cellular component, GO:0030027)
- B4G1E1: located in, ISS (part of mesenchymal stem cell)

lipid droplet (cellular component, GO:0005811)
- OBAP1A (Oil body-associated protein 1A): located in, EXP PMID:24406791

membrane (cellular component, GO:0016020)
- PIP1-1: located in, TAS PMID:11244102
- ZmHK3a: located in, RCA PMID:15064375
- ZmHK1: located in, RCA PMID:15064375
- PDS1: located in, ISS
- TIP3-1 (Aquaporin TIP3-1): located in, TAS PMID:11244102
- PIP2-7: located in, TAS PMID:11244102
- TIP4-4: located in, TAS PMID:11244102
- PIP1-6: located in, TAS PMID:11244102
- PIP1-3: located in, TAS PMID:11244102
- TIP4-1 (Aquaporin TIP4-1): located in, TAS PMID:11244102
- NIP1-1: located in, TAS PMID:11244102
- PIP2-1: located in, TAS PMID:11244102
- TIP1-2: located in, TAS PMID:11244102
- TIP1-1: located in, TAS PMID:11244102
- ZmHK2: located in, RCA PMID:15064375
- PIP2-5: located in, TAS PMID:11244102
- TIP2-2 (Aquaporin TIP2-2): located in, TAS PMID:11244102
- ZmHK3b: located in, RCA PMID:15064375
- PIP2-6: located in, TAS PMID:11244102
- TIP4-2 (Aquaporin TIP4-2): located in, TAS PMID:11244102
- PIP2-2: located in, TAS PMID:11244102
- PIP1-5: located in, TAS PMID:11244102
- PIP2-4: located in, TAS PMID:11244102
- TIP2-1 (Aquaporin TIP2-1): located in, TAS PMID:11244102
- TIP4-3 (Aquaporin TIP4-3): located in, TAS PMID:11244102
- TIP2-3 (Aquaporin TIP2-3): located in, TAS PMID:11244102
- PIP2-3: located in, TAS PMID:11244102

microtubule cytoskeleton (cellular component, GO:0015630)
- KN-1: located in, IDA PMID:17965274

mitochondrial inner membrane (cellular component, GO:0005743)
- COX2: located in, ISS
- COX1: located in, ISS
- ANT2: located in, ISS
- ANT1: located in, ISS
- MT-CYB (Cytochrome b): located in, ISS
- COX3: located in, ISS
- GRMZM2G118515: located in, EXP PMID:22426856
- COAC2: located in, IDA PMID:23590975
- COAC1: located in, IDA PMID:23590975
- P49727: located in, ISS
- GRMZM2G124911: located in, EXP PMID:22426856

mitochondrial matrix (cellular component, GO:0005759)
- O82423: located in, IDA PMID:9756901
- EFTS (Elongation factor Ts, mitochondrial): located in, ISS
- O82424: located in, IDA PMID:9756901
- CPN60I: located in, IDA PMID:1973526

mitochondrial membrane (cellular component, GO:0031966)
- O80413: located in, TAS PMID:10437831
- POR1: located in, IDA PMID:16664537
- ATPA: located in, IDA PMID:1973526

mitochondrion (cellular component, GO:0005739)
- Q9ZQY0: located in, IDA PMID:9952460
- CFM3: located in, IDA PMID:18799595
- hsp22: located in, IDA PMID:9501143
- GRMZM2G118515: part of, IDA PMID:22426856
- SODA.4: located in, IDA PMID:1516816; located in, TAS PMID:12232316
- Q9FUZ6: located in, RCA PMID:11080589
- Q9ZQY2: located in, IDA PMID:9952460
- CAT3: located in, IDA PMID:12223775
- P49727: located in, IDA PMID:1961737
- GRMZM2G124911: located in, IDA PMID:22426856

molybdopterin synthase complex (cellular component, GO:1990140)
- VP15: part of, ISS

nucleolus (cellular component, GO:0005730)
- HMGIY2: located in, IDA PMID:19781672
- SMH5: located in, ISS
- SMH3: located in, ISS
- SMH6: located in, ISS
- SMH2: located in, ISS
- SMH4: located in, ISS
- SMH1: located in, ISS

nucleus (cellular component, GO:0005634)
- ZmRR8: located in, IDA PMID:12856940
- AM1: located in, IDA PMID:19204280
- ZmRR4: located in, IDA PMID:12856940
- KN-1: located in, IDA PMID:17965274
- MYB69: located in, IDA PMID:35640133
- SMH5: located in, ISS
- C0PAV8: located in, ISS
- SMH3: located in, ISS
- WHY1: located in, ISS
- MNB1B: located in, IDA PMID:8340424
- GRF2: located in, TAS PMID:7846163
- SMH6: located in, ISS
- ZmHP2: located in, IDA PMID:12856940
- eIF4E1: located in, ISS
- ZmRR5: located in, IDA PMID:12856940
- ZmRR3: located in, IDA PMID:12856940
- Q9FPK7: located in, ISS
- SMH2: located in, ISS
- MNB1A: located in, IDA PMID:8340424
- paa: located in, RCA PMID:12137958
- LA1: located in, IDA PMID:24089437; located in, EXP PMID:24987012
- HAT1: located in, EXP PMID:10536152
- GBF1: located in, TAS PMID:7846163
- ZmRR6: located in, IDA PMID:12856940
- SMH4: located in, ISS
- PER1: located in, ISS
- SGO1: located in, IDA PMID:15916952
- ZmHP1: located in, IDA PMID:12856940
- SMH1: located in, ISS
- PCNA (DNA sliding clamp PCNA): located in, ISS
- PTAC12: located in, EXP PMID:25599833
- B4FQV3: located in, EXP PMID:25888589
- GRF1: located in, TAS PMID:7846163
- HB: located in, ISS
- Q9ZR86: located in, IDA PMID:9808743
- SGT1: located in, EXP PMID:25888589

peroxisomal matrix (cellular component, GO:0005782)
- CAT2: located in, ISS

peroxisome (cellular component, GO:0005777)
- CAT1: located in, TAS PMID:17555277
- CAT2: located in, TAS PMID:17555277
- P84187: located in, EXP PMID:15940352

plant-type cell wall (cellular component, GO:0009505)
- MPAO1: located in, IDA PMID:12586904
- B4FRJ1: part of, IDA PMID:21889053

plant-type vacuole membrane (cellular component, GO:0009705)
- TIP1-1: located in, IDA PMID:9701570

plasma membrane (cellular component, GO:0005886)
- PIP1-1: located in, IDA PMID:17636130
- DEK1: located in, IDA PMID:17933905
- WAK17: located in, IDA PMID:36577386; located in, EXP PMID:36577386
- PIP1-2: located in, IDA PMID:17636130
- PIP1-3: located in, IDA PMID:17636130
- PIP2-1: located in, IDA PMID:17636130
- PIP2-5: located in, IDA PMID:17636130
- LA1: located in, IDA PMID:24089437; located in, EXP PMID:24987012
- FEA2: located in, IDA PMID:11641280
- Q08062: located in, EXP PMID:23313174

plasmodesma (cellular component, GO:0009506)
- KN-1: located in, IDA PMID:17965274
- CRT1: located in, IDA PMID:10504570

plastoglobule (cellular component, GO:0010287)
- PSY3: located in, IDA PMID:23023170
- PSY2: located in, IDA PMID:23023170

proteasome core complex, alpha-subunit complex (cellular component, GO:0019773)
- paa: part of, TAS PMID:12137958

protein folding chaperone complex (cellular component, GO:0101031)
- BSD2: part of, IMP PMID:10330470; part of, IMP PMID:12239405

protein storage vacuole membrane (cellular component, GO:0032586)
- TIP3-1: located in, TAS PMID:11244102
- TIP2-2: located in, TAS PMID:11244102
- TIP2-1: located in, TAS PMID:11244102
- TIP2-3: located in, TAS PMID:11244102

protein-containing complex (cellular component, GO:0032991)
- PIP1-1: part of, TAS PMID:17636130
- GAPC2: part of, TAS PMID:9037163
- gpc4: part of, TAS PMID:9037163
- GAPC1: part of, TAS PMID:9037163
- GST1: part of, IDA PMID:9417926
- GAPC3: part of, TAS PMID:9037163
- PIP1-6: part of, TAS PMID:17636130
- PIP1-2: part of, IPI with UniProtKB:Q84RL7 PMID:17636130
- GST4: part of, IDA PMID:8278534
- PIP2-1: part of, TAS PMID:17636130
- gst3a: part of, IDA PMID:10527424
- gst7: part of, IDA PMID:10527424
- PIP2-5: part of, TAS PMID:17636130
- GST3: part of, NAS PMID:3532034
- gst3b: part of, IDA PMID:10527424
- GST5: part of, IDA PMID:10527424
- gst6: part of, IDA PMID:10527424

stromal side of plastid thylakoid membrane (cellular component, GO:0098572)
- PSA3: located in, IDA PMID:28522455

thylakoid lumen (cellular component, GO:0031977)
- PSA2: located in, IDA PMID:25228689

thylakoid membrane (cellular component, GO:0042651)
- TATA: located in, IDA PMID:10525534

vacuolar lumen (cellular component, GO:0005775)
- IVR1 (Beta-fructofuranosidase 1): located in, ISS

vesicle membrane (cellular component, GO:0012506)
- DHN1: located in, IDA PMID:12529538
